# BATF3 (basic leucine zipper ATF-like transcription factor 3)

Organism: Homo sapiens
Source: ChEA3 tissue library, adipose
Content: genes co-expressed with the factor in samples of this tissue

Co-expressed genes (300):
EBI3, BCL3, TNFRSF4, NFKB2, RELB, CCL2, CH507-9B2.1, DDX39A, TYMP, PLA1A, CD274, CXCL10, ACKR1, TRAF2, CYBA, IFI35, SOCS1, TAP1, PSME2, TNIP2, ICAM1, CCL8, IL4R, TRIM47, NELFE,
IRF7, RNASEK, DYNLL1, CD40, GBP1, CDC37, RGS19, IGFLR1, SLC25A28, DYNLRB1, RALGDS, IL32, TNFRSF6B, TRIM21, TUBB4B, PFN1, RELA, SHFL, SLC12A7, MOB3C, RALY, POLR2L, FLOT1, BANF1, GPX1,
NUDC, HCG4P11, DRAP1, PLEKHF1, IL3RA, CIAO2B, LCN10, SF3B4, TRIR, CSNK2B, IL4I1, EDF1, ZNF296, LGALS1, OR2I1, RAB3IL1, CPSF4, CDK2AP2, CX3CL1, SH2B2, CRIP1, POLR2J, FUOM, GSDMD, PRPF19,
SH3TC1, PDLIM1, ACD, LIME1, NDUFC1, IFITM3, FAM43B, PDCD5, CISD3, LRG1, HOXC9, RP11-263F14.3, MAD2L2, METTL26, PFDN2, VMO1, RAB5C, NXT1, A4GALT, OXT, MAF1, ATP5IF1, SLC29A2, MYEOV, POLR2I,
PRSS36, HSPB1, TNFRSF18, POMC, DNAJB1, RGS3, HSPB2-C11orf52, IFI16, CIMAP1B, CD14, EFHD2, HCG4B, SNRPA, DAXX, PARP10, TAGLN2, SLC39A1, PDAP1, SSBP4, DDAH2, CCDC137, HDGF, ZNF511, UPP1, DCTPP1,
SART1, TRMT112, IDO1, SNRPB, AHSA1, LCN6, ATF4, NDUFS6, EMD, ADORA2A, CMC4, ARL2, SHISA5, DECR2, NDUFB7, TNFAIP1, CCDC124, ZGLP1, TAF10, SSNA1, EHD1, TRMT61A, TUSC2, CUTA, CITED4,
SIVA1, PSMB8, PAXX, SDR39U1, NAA10, PPP1CA, TEAD2, RPLP1, MRPL12, GNG5, CYSTM1, RHBDF2, ATP6V1F, SLC35C1, SNRPC, SDSL, HRAS, MIIP, PFDN6, SRRT, CST3, TYK2, ORAI1, DHPS, RHOG,
DPP7, RPP21, TBCB, TAP2, BID, MARCHF2, NAPA, FAM167B, MRPL38, GDI1, CIB1, PIM3, EMC6, ZFPL1, TMEM205, NDUFA11, TMUB1, RPS28, RNPS1, CLEC4G, POLR2E, AGTRAP, RER1, BAD, TSPAN4,
CNDP2, NDUFB10, CCS, ERF, PSMC3, RTP4, SMIM29, C1QTNF4, PPP4C, TRIP10, LUZP6, CD2BP2, SYCE1L, MIEN1, FAM50B, GRINA, HORMAD2, RARRES2, NHP2, ARHGDIA, NFKBIB, RBM42, GPKOW, RFNG, PPP1R18,
CHMP4B, ZGPAT, AURKAIP1, HOXC12, VPS28, NR2C2AP, TRMT1, CKLF, TMEM11, RTL8A, PRR14, LSM2, C16orf86, TSSC4, ARL8A, NCOA5, PTBP1, SPSB1, ARID5A, SNRPF, CISH, SPNS2, MAP1LC3A, UNC119, GET4,
CDC42EP2, CHCHD2, UBD, CRYBB1, RRAS, CDK11B, WDR83OS, BUD23, MICOS13, FAU, NAA38, SHKBP1, FAM156B, RPL8, CLIC1, NUDT1, FCGR1CP, GNA15, RIPK2, SELENOW, SEC61B, NMB, MT1A, VCAM1, IFITM1,
FBXL6, SIGIRR, VEGFB, HAUS7, SPACDR, UBE2L6, RHEBL1, WARS1, RAB35, NDUFA3, CCDC107, PAM16, S100A10, IFNGR2, TMEM160, SAP25, NOC4L, DUSP23, GPX4, ADM5, FAM174C, UNC93B1, TPD52L2, U2AF2, SAMD10
